Swyer James syndrome
Homo sapiens, Enrichr library Rare Diseases AutoRIF Gene Lists

Set type: genes associated with a disease
Resource: https://amp.pharm.mssm.edu/geneshot/

Genes (20):
AGA, AIDA, ATM, BOLL, CAST, CD19, CD4, EDA, GAL, GDA, IDE, IL10, MAL, PALM, SARS1, SCT, SMS, TBX1, VPS13A, XK
